large ribosomal subunit rRNA binding
Gallus gallus, Gene Ontology annotations

Binding to large ribosomal subunit RNA (LSU rRNA), a constituent of the large ribosomal subunit. In S. cerevisiae, this is the 25S rRNA.

Identifier: GO:0070180
Synonyms: 25S rRNA binding; LSU rRNA binding
Parent terms: is a rRNA binding
Child terms with annotated genes: mitochondrial ribosomal large subunit rRNA binding (2)
Aspect: molecular function
Evidence codes: IBA biological aspect of ancestor; IEA electronic annotation; ISS sequence or structural similarity

Genes annotated directly (1):
- DDX55 (DEAD-box helicase 55): enables, IEA; ISS

Genes annotated directly: enables, IBA (5):
- BOP1 (block of proliferation 1)
- PES1 (pescadillo ribosomal biogenesis factor 1)
- RPL12 (ribosomal protein L12)
- RPL23 (ribosomal protein L23)
- RPLP0 (ribosomal protein lateral stalk subunit P0)

Further genes annotated to more specific terms (2):
- NSUN4 (NOP2/Sun RNA methyltransferase family member 4)
- RPUSD4 (RNA pseudouridylate synthase domain containing 4)
